Decreased Circulating Interferon-Gamma Level MP:0008578
Mus musculus, Enrichr library MGI Mammalian Phenotype Level 4 2024

Set type: genes associated with a phenotype
Resource: http://www.informatics.jax.org/

Genes (27):
Cd19, Irf1, Zranb1, Il12a, Stat4, Map3k14, Trpm2, Flt3, Nkg7, Usp18, Ticam1, Stat1, Lta, Mavs, Il12rb1, Rasal3, Ccr1, Il27ra, Il18, Ifngr1, Cxcl16, Atf2, Il12b, Irak4, Tnf,
Copg1, Il2
